# meiotic DNA recombinase assembly (GO:0000707)

Organism: Mus musculus
Source: miEAA, GO Annotations indirect mature

microRNAs (12):
- mmu-miR-128-3p
- mmu-miR-148a-3p
- mmu-miR-148b-3p
- mmu-miR-149-5p
- mmu-miR-152-3p
- mmu-miR-3470b
- mmu-miR-466f-3p
- mmu-miR-466q
- mmu-miR-467f
- mmu-miR-669c-3p
- mmu-miR-6715-3p
- mmu-miR-6997-3p
